# IPPK

Organism: Homo sapiens
Source: Harmonizome dataset Pathway Commons Protein-Protein Interactions
Set type: interacting protein
Association: protein-protein associations from low-throughput or high-throughput protein-protein interaction data
Measurement: association by data aggregation

inositol 1,3,4,5,6-pentakisphosphate 2-kinase. The protein encoded by this gene is a kinase that phosphorylates position 2 of inositol-1,3,4,5,6-pentakisphosphate to form inositol-1,2,3,4,5,6-hexakisphosphate (InsP6). InsP6 has a variety of functions, including stimulation of DNA repair, endocytosis, and mRNA export. [provided by RefSeq, Nov 2010] (NCBI Entrez Gene Database, 64768)

Genes (94):
- AMMECR1L (AMMECR1 like)
- ANAPC15 (anaphase promoting complex subunit 15)
- ASXL1 (ASXL transcriptional regulator 1)
- AURKA (aurora kinase A)
- C1orf35 (chromosome 1 open reading frame 35)
- C8orf33 (chromosome 8 open reading frame 33)
- CALU (calumenin)
- CCDC28A (coiled-coil domain containing 28A)
- CCNB3 (cyclin B3)
- CCNG1 (cyclin G1)
- CDK12 (cyclin dependent kinase 12)
- CLIP4 (CAP-Gly domain containing linker protein family member 4)
- CNOT8 (CCR4-NOT transcription complex subunit 8)
- CSNK2A2 (casein kinase 2 alpha 2)
- CTTN (cortactin)
- CYREN (cell cycle regulator of NHEJ)
- DDX55 (DEAD-box helicase 55)
- DENND6B (DENN domain containing 6B)
- DEXI (Dexi homolog)
- DNAJC8 (DnaJ heat shock protein family (Hsp40) member C8)
- DRAP1 (DR1 associated protein 1)
- DUX3 (double homeobox 3)
- DYNC1I1 (dynein cytoplasmic 1 intermediate chain 1)
- EBAG9 (estrogen receptor binding site associated antigen 9)
- EHHADH (enoyl-CoA hydratase and 3-hydroxyacyl CoA dehydrogenase)
- EIF1AY (eukaryotic translation initiation factor 1A Y-linked)
- ELOF1 (elongation factor 1)
- EPB41L4A (erythrocyte membrane protein band 4.1 like 4A)
- FGF12 (fibroblast growth factor 12)
- FOS (Fos proto-oncogene, AP-1 transcription factor subunit)
- GARIN6 (golgi associated RAB2 interactor family member 6)
- GCC1 (GRIP and coiled-coil domain containing 1)
- GLIPR2 (GLI pathogenesis related 2)
- HMGB2 (high mobility group box 2)
- HMGN3 (high mobility group nucleosomal binding domain 3)
- HNF4A (hepatocyte nuclear factor 4 alpha)
- HRAS (HRas proto-oncogene, GTPase)
- HYCC2 (hyccin PI4KA lipid kinase complex subunit 2)
- IFRD2 (interferon related developmental regulator 2)
- INTS3 (integrator complex subunit 3)
- KANSL2 (KAT8 regulatory NSL complex subunit 2)
- KDM4D (lysine demethylase 4D)
- KLF3 (KLF transcription factor 3)
- MAP2 (microtubule associated protein 2)
- MAPKAPK3 (MAPK activated protein kinase 3)
- MAPKAPK5 (MAPK activated protein kinase 5)
- MSL3 (MSL complex subunit 3)
- NCBP3 (nuclear cap binding subunit 3)
- NOC2L (NOC2 like nucleolar associated transcriptional repressor)
- NOL7 (nucleolar protein 7)
- NOP16 (NOP16 nucleolar protein)
- NOPCHAP1 (NOP protein chaperone 1)
- NR4A1 (nuclear receptor subfamily 4 group A member 1)
- OTUD6B (OTU deubiquitinase 6B)
- PCLO (piccolo presynaptic cytomatrix protein)
- PDAP1 (PDGFA associated protein 1)
- PIN4 (peptidylprolyl cis/trans isomerase, NIMA-interacting 4)
- POLB (DNA polymerase beta)
- PPARG (peroxisome proliferator activated receptor gamma)
- PPP2R3B (protein phosphatase 2 regulatory subunit B''beta)
- PRR15 (proline rich 15)
- PSMD4 (proteasome 26S subunit ubiquitin receptor, non-ATPase 4)
- RABEPK (Rab9 effector protein with kelch motifs)
- RAD51AP1 (RAD51 associated protein 1)
- RPL22 (ribosomal protein L22)
- RPL23A (ribosomal protein L23a)
- RPL29 (ribosomal protein L29)
- RPL30 (ribosomal protein L30)
- RPL39L (ribosomal protein L39 like)
- RPS28 (ribosomal protein S28)
- SART3 (spliceosome associated factor 3, U4/U6 recycling protein)
- SERTAD1 (SERTA domain containing 1)
- SLAIN2 (SLAIN family member 2)
- SPACA9 (sperm acrosome associated 9)
- SPANXN4 (SPANX family member N4)
- SPC24 (SPC24 component of NDC80 kinetochore complex)
- SPRR4 (small proline rich protein 4)
- SRP19 (signal recognition particle 19)
- SRSF5 (serine and arginine rich splicing factor 5)
- SRSF9 (serine and arginine rich splicing factor 9)
- SUPT16H (SPT16 homolog, facilitates chromatin remodeling subunit)
- TBC1D22B (TBC1 domain family member 22B)
- TERF1 (telomeric repeat binding factor 1)
- TMA7 (translation machinery associated 7 homolog)
- TMEM252 (transmembrane protein 252)
- TRIM44 (TRIM family member 44)
- TTLL7 (tubulin tyrosine ligase like 7)
- UBC (ubiquitin C)
- UBD (ubiquitin like modifier D)
- UBE2S (ubiquitin conjugating enzyme E2 S)
- VCY (variable charge Y-linked)
- VRK1 (VRK serine/threonine kinase 1)
- WDR5 (WD repeat domain 5)
- ZNF239 (zinc finger protein 239)

Link: http://www.ncbi.nlm.nih.gov/gene/64768
